Organism: Homo sapiens
Source: Harmonizome dataset COSMIC Cell Line Gene Mutation Profiles
Set type: cell line
Association: gene-cell line associations by mutation of gene in cell line
Measurement: gene mutation by data aggregation

Genes (572):
ABCA13, ABHD4, ABL2, ACP4, ACSM2A, ACSM2B, ACVR1, ADAM18, ADAM19, ADAM2, ADAM30, ADAM32, ADAMDEC1, ADAMTS10, ADAMTS17, ADGB, ADGRF5, ADGRG4, AGBL1, AHNAK2, AIFM3, AKAP4, ALDH3B2, ALK, ANKAR,
ANKFN1, ANKRD36C, AP1G1, APC, AR, ARAP2, ARFGEF3, ARHGAP45, ARHGEF17, ARHGEF37, ARID4A, ARSB, ASS1, ATF7IP, ATPAF1, ATR, BARHL2, BCAS1, BCAS3, BCL3, BCL7A, BDH1, BEST2, BHMT, BLTP1,
BOD1L1, BRINP3, BRIP1, BRWD1, BSG, BTBD7, BZW1, CA5B, CACNA1E, CADPS2, CALB1, CARD11, CASS4, CCDC116, CCDC127, CCDC136, CCNB3, CCT6B, CD1E, CDH8, CDK12, CDK15, CDK18, CEACAM16, CEP295,
CFAP44, CHML, CHN1, CHRD, CHRDL1, CHRM2, CHTF18, CLSPN, CLTCL1, CLUL1, CNN1, COL14A1, COL22A1, COL4A2, COL5A1, COL6A2, COL6A6, COP1, COPS3, CORIN, COX16, CPAMD8, CPB1, CPM, CPN2,
CPNE8, CPS1, CPSF3, CPT1A, CPT2, CR2, CRB1, CSGALNACT1, CSMD1, CSMD3, CSTF3, CTBS, CUBN, CUX2, CXXC5, CYLD, DCDC1, DCHS1, DDHD2, DEFB113, DEFB119, DEFB134, DEFB136, DEPDC5, DEUP1,
DGAT2L6, DGKI, DHRS13, DHRS4L2, DISP1, DLX6, DMD, DMXL2, DNAAF3, DNAH11, DNAH5, DNAH8, DNAI2, DOCK10, DOCK6, DPPA3, DSC2, DST, DTX2, DTYMK, DUS3L, DUSP2, EAF2, EFCAB5, EFCAB6,
EIF1AX, EIF2S3, EIF3A, EIF3E, ELAPOR2, ELF2, ELL, ELN, ENTREP2, EP300, EPB41L3, EPHA7, ERBB4, EYS, FAM135B, FAM47C, FANCI, FAT3, FAT4, FBN1, FBN3, FBRSL1, FBXO31, FBXO41, FCAR,
FCGR2B, FGD6, FGF3, FHL5, FHOD1, FLI1, FLT3, FMN2, FNBP1, FNTA, FOXD4L5, FPR2, FRAS1, FRMPD1, FSHR, FZD8, GAA, GALNT7, GATA3, GBP1, GDPD4, GJA8, GJB3, GLMN, GMPS,
GNG11, GPATCH1, GPATCH8, GPR142, GPR149, GPR158, GPR174, GPR27, GRIK5, GRM1, GRM8, GRN, GTPBP4, GYS2, H3C10, H3C6, HAGH, HAVCR1, HBD, HCRTR1, HDAC2, HELZ, HEY2, HHAT, HIVEP2,
HK3, HLA-C, HPS5, HTR3A, HUWE1, IGF2BP1, IGF2BP2, IGF2R, IGLON5, IL10RA, IL17F, IL1R2, IL25, IL9, ITGAL, KCNA5, KCNH1, KCNK4, KCTD14, KHDRBS3, KIAA1210, KLF11, KLRC1, KMT2A, KNTC1,
KRTAP10-9, KRTAP19-4, LAMA2, LAMA5, LATS1, LCMT2, LCT, LILRB2, LILRB4, LMAN1L, LPAR5, LRP1B, LRRC47, LRRIQ1, LRRK2, LRRN2, LSAMP, LTBP1, MAN2B1, MAP3K3, MARK4, MASP2, MAZ, MCCC1, MDN1,
MGAT5, MIA2, MICAL2, MOXD1, MPL, MRGPRX1, MRGPRX3, MTERF2, MTF1, MUC16, MUC17, MUC6, MUSK, MVB12A, MX2, MYH13, MYH6, MYH7, MYO16, MYO3A, MYO7B, NAALAD2, NAV3, NBEA, NCF2,
NCOA6, NDST4, NEFH, NELL1, NELL2, NETO2, NID1, NKIRAS1, NLGN4X, NLRP12, NLRP3, NLRP5, NLRP9, NMBR, NOB1, NOBOX, NOC3L, NOMO1, NOTCH4, NPAS2, NSUN5, NTRK3, NYAP2, NYNRIN, OAS2,
OAZ3, OBSCN, ODAD2, OMG, OPHN1, OR10G9, OR13G1, OR1B1, OR2C1, OR2G2, OR2G3, OR2J2, OR2L2, OR2M2, OR2T1, OR2T3, OR2T34, OR4A16, OR4C16, OR4M1, OR51E2, OR52H1, OR5D18, OR5L1, OR8J1,
ORMDL1, OTOG, OVCH1, P4HA3, PAFAH2, PAK4, PARP2, PARP6, PARVB, PASD1, PCDH15, PCDHB8, PCDHGA11, PCNX3, PDC, PDE10A, PDE3A, PDE4D, PDE6B, PFKP, PHC3, PHTF2, PKHD1, PKHD1L1, PKP2,
PLAGL1, PLBD2, PLCB1, PLEC, PLEKHG3, PLEKHG4B, PLEKHH1, PLEKHH2, PLVAP, PNLIPRP3, POLK, POLQ, POTEG, PPFIBP1, PPM1N, PPP1R26, PPP1R9A, PPP2R2A, PRDM9, PRELP, PREX2, PRG2, PRRC2A, PRSS1, PRSS57,
PSCA, PSG8, PSMD14, PSMF1, PTCD1, PTGS2, PTPN13, PTPN14, PTPRJ, PTTG2, PXDNL, PXN, QRSL1, RBM26, RBM3, RBM33, RBM47, RECQL5, RFPL4B, RGPD3, RGS22, RHOBTB2, RIF1, RIMS2, RNF149,
RNF168, RNF181, RNF213, RNF31, RP1, RS1, RUFY1, RUSC2, RYR1, RYR2, SACK1B, SAMHD1, SARS1, SCAND3, SCFD2, SCG2, SCN4A, SEC14L4, SEC31B, SEL1L, SERPINB3, SERTAD4, SETD2, SF3A2, SGCZ,
SH2B1, SH3BP5L, SHANK2, SHANK2-AS3, SIRT1, SLC10A5, SLC14A1, SLC16A1, SLC26A11, SLC29A1, SLC35D3, SLC35F4, SLC39A12, SLC44A5, SLC5A10, SLC6A13, SLC6A15, SLC8A3, SLCO1C1, SLFN11, SLIT1, SLIT3, SLITRK5, SMG1, SMPD4,
SNAP91, SPATA2, SPEN, SPESP1, SPICE1, SPO11, SPRYD3, SPTA1, SPTAN1, SPTBN2, SRGAP2, SRP68, SRPRA, ST6GALNAC5, STAB2, STAC, STARD13, SUPT5H, SVIL, SYCP1, SYDE2, SYNE1, SYNE3, SYTL1, TAF2,
TAS2R4, TCEAL5, TCN1, TCTN2, TEX11, TEX13B, TEX35, THSD7B, THY1, TIMCC, TM6SF1, TMEM126B, TMEM131, TMEM132E, TMEM63C, TMTC1, TNFRSF10A, TNFRSF11A, TNNC2, TNR, TP53, TRAF5, TRHDE, TRIM51, TRIM56,
TRIM59, TRMT61B, TRMT9B, TRPS1, TSC2, TSHZ1, TSN, TTC39A, TTN, UGGT2, UGT2A3, UHRF2, UNC80, UPF1, UROC1, USH2A, USP33, USP34, VCF2, VPS4B, WDFY1, WDR1, WDR24, WDR27, WDR3,
WHR1, WLS, WRN, XIRP2, ZBTB10, ZDBF2, ZEB2, ZFHX2, ZFHX3, ZFP69B, ZFR2, ZMAT3, ZMPSTE24, ZNF101, ZNF395, ZNF496, ZNF512B, ZNF521, ZNF679, ZNF777, ZNF778, ZNF836

Set: NCI-H1836
disease: carcinoma; classic small cell lung cancer (Cell Line Ontology, CLO_0008022)
